# Bilirubin

Organism: Homo sapiens
Source: Enrichr library Metabolomics Workbench Metabolites 2022
Set type: enzymes and proteins linked to a metabolite
Resource: https://www.metabolomicsworkbench.org/

Genes (19):
UGT2B28, UGT1A4, UGT2B17, UGT1A5, UGT2B4, UGT2B15, UGT2B11, UGT1A8, UGT1A6, UGT2B10, UGT2A2, UGT1A1, UGT1A7, UGT2A1, UGT1A3, BLVRB, UGT1A10, UGT2B7, UGT1A9
